Organism: Homo sapiens
Source: Alliance of Genome Resources disease annotations
Evidence codes: IAGP association of genotype and phenotype; IEA electronic annotation

Associated genes (2):
- ALG1 (ALG1 chitobiosyldiphosphodolichol beta-mannosyltransferase): implicated, IAGP | implicated via orthology, IEA based on ALG1 (Sce)
- ALG1L2 (ALG1 chitobiosyldiphosphodolichol beta-mannosyltransferase like 2): implicated via orthology, IEA based on ALG1 (Sce)

Disease: congenital disorder of glycosylation Ik
A congenital disorder of glycosylation I that is characterized by severe developmental and psychomotor delay, muscular hypotonia, intractable early-onset seizures, and microcephaly and has material basis in homozygous or compound heterozygous mutation in the gene encoding beta-1,4-mannosyltransferase on chromosome 16p13.
Identifier: DOID:0080563
Synonyms: ALG1-congenital disorder of glycosylation; ALG1-related condition; CDG1K; CDG Ik; CDGIk; congenital disorder of glycosylation 1k
Parent terms: is a congenital disorder of glycosylation type I; is a autosomal recessive disease
